Organism: Mus musculus
Source: Enrichr library MGI Mammalian Phenotype 2017
Set type: genes associated with a phenotype

Genes (36):
Abcg5 Adh5 Bmal1 Btbd9 Cacna1a Clcn5 CYP2G1P Dnm1l Ephx2 Foxa2 Fto Ghrhr Ghrl Gpt2 Gsta4 Hif1a Htr2c Idua Klf15 Lpin1 Mark3 Mb Mchr1 Med1 Mgam
Mpo Nat1 Ncor2 Nr1i2 Pask Pcsk1 Ppargc1b Scd1 Slc13a5 Slc35c1 Sox17

Gene set: MP:0005266 abnormal metabolism
